microRNA set: positive regulation of mitotic nuclear division (GO:0045840)
Species: Homo sapiens
Database: miEAA, GO Annotations indirect mature

microRNAs (587):
hsa-miR-142-3p, hsa-miR-488-3p, hsa-miR-3689a-3p, hsa-miR-664b-3p, hsa-miR-629-3p, hsa-miR-4707-5p, hsa-miR-224-5p, hsa-miR-4282, hsa-miR-149-5p, hsa-miR-3065-5p, hsa-miR-1255a, hsa-miR-6873-3p, hsa-miR-4779, hsa-miR-374a-3p, hsa-miR-302c-3p, hsa-miR-6738-5p, hsa-miR-9500, hsa-miR-4478, hsa-miR-30d-3p, hsa-miR-154-5p, hsa-miR-4451, hsa-miR-19a-5p, hsa-miR-5688, hsa-miR-302a-3p, hsa-miR-190a-5p,
hsa-miR-3689c, hsa-miR-10a-3p, hsa-miR-452-3p, hsa-miR-93-5p, hsa-miR-3611, hsa-miR-130a-3p, hsa-miR-4662a-3p, hsa-miR-6748-5p, hsa-miR-6832-5p, hsa-miR-3127-5p, hsa-miR-6794-5p, hsa-miR-6766-5p, hsa-miR-25-3p, hsa-miR-4711-3p, hsa-miR-30c-5p, hsa-miR-1199-5p, hsa-miR-137-3p, hsa-miR-34a-5p, hsa-miR-1225-3p, hsa-miR-1305, hsa-miR-412-3p, hsa-miR-299-3p, hsa-miR-650, hsa-miR-200b-3p, hsa-miR-3916,
hsa-miR-204-5p, hsa-miR-6862-3p, hsa-miR-581, hsa-miR-135a-3p, hsa-miR-367-5p, hsa-miR-4632-5p, hsa-miR-1304-5p, hsa-miR-5196-5p, hsa-miR-545-3p, hsa-miR-4273, hsa-miR-30b-3p, hsa-miR-5589-3p, hsa-miR-3197, hsa-miR-6513-5p, hsa-miR-302c-5p, hsa-miR-520d-5p, hsa-miR-3187-3p, hsa-miR-4662a-5p, hsa-miR-1255b-5p, hsa-miR-302b-3p, hsa-miR-429, hsa-miR-30a-3p, hsa-miR-513c-3p, hsa-miR-6756-5p, hsa-miR-3122,
hsa-miR-4674, hsa-miR-6778-3p, hsa-miR-1279, hsa-miR-4695-3p, hsa-miR-519a-5p, hsa-miR-6074, hsa-miR-3689d, hsa-miR-4768-3p, hsa-miR-8059, hsa-miR-5586-3p, hsa-miR-6769b-5p, hsa-miR-4528, hsa-miR-6829-3p, hsa-miR-520a-3p, hsa-miR-7977, hsa-miR-769-5p, hsa-miR-1914-3p, hsa-miR-33a-5p, hsa-miR-103a-2-5p, hsa-miR-574-5p, hsa-miR-6864-3p, hsa-miR-588, hsa-miR-6883-5p, hsa-miR-4659b-3p, hsa-miR-30a-5p,
hsa-miR-507, hsa-miR-373-3p, hsa-miR-526b-3p, hsa-miR-139-5p, hsa-miR-940, hsa-miR-571, hsa-miR-887-5p, hsa-miR-30b-5p, hsa-miR-24-3p, hsa-miR-4485-5p, hsa-miR-3929, hsa-miR-4483, hsa-miR-576-5p, hsa-miR-3202, hsa-miR-5584-5p, hsa-miR-876-5p, hsa-miR-30e-5p, hsa-miR-599, hsa-miR-6728-3p, hsa-miR-3689b-3p, hsa-miR-18b-5p, hsa-miR-4436a, hsa-miR-512-3p, hsa-miR-6894-5p, hsa-miR-6840-3p,
hsa-miR-3606-3p, hsa-miR-6751-3p, hsa-miR-4471, hsa-miR-6814-5p, hsa-miR-106a-5p, hsa-miR-6799-5p, hsa-miR-6836-3p, hsa-miR-7853-5p, hsa-miR-6884-5p, hsa-miR-18a-3p, hsa-miR-1224-5p, hsa-miR-202-3p, hsa-miR-4775, hsa-miR-3152-5p, hsa-miR-6762-5p, hsa-miR-211-3p, hsa-let-7d-5p, hsa-miR-129-5p, hsa-miR-4713-5p, hsa-miR-4717-3p, hsa-miR-551b-5p, hsa-miR-4782-5p, hsa-miR-485-5p, hsa-miR-149-3p, hsa-miR-5696,
hsa-miR-625-5p, hsa-miR-128-3p, hsa-miR-2116-3p, hsa-miR-6131, hsa-miR-4735-5p, hsa-miR-9-3p, hsa-miR-670-3p, hsa-miR-5011-5p, hsa-miR-3616-5p, hsa-miR-578, hsa-let-7a-5p, hsa-miR-1827, hsa-miR-5587-3p, hsa-miR-6753-3p, hsa-miR-6845-3p, hsa-miR-663b, hsa-miR-6730-5p, hsa-let-7g-5p, hsa-miR-4433b-3p, hsa-miR-6844, hsa-miR-4476, hsa-miR-3926, hsa-miR-520e-3p, hsa-miR-1226-5p, hsa-miR-579-3p,
hsa-miR-298, hsa-miR-34c-5p, hsa-miR-6893-5p, hsa-let-7f-5p, hsa-miR-6763-3p, hsa-miR-125a-3p, hsa-miR-1976, hsa-miR-4284, hsa-miR-363-3p, hsa-miR-374b-3p, hsa-miR-539-5p, hsa-miR-4495, hsa-miR-30e-3p, hsa-miR-6790-3p, hsa-miR-6879-5p, hsa-miR-150-5p, hsa-miR-372-3p, hsa-miR-4326, hsa-miR-6856-5p, hsa-miR-4640-5p, hsa-miR-6501-3p, hsa-miR-6722-3p, hsa-miR-4684-5p, hsa-miR-6499-3p, hsa-miR-181d-5p,
hsa-miR-1293, hsa-miR-520c-5p, hsa-miR-6779-3p, hsa-miR-4727-5p, hsa-miR-183-5p, hsa-miR-524-5p, hsa-miR-29a-3p, hsa-miR-4715-5p, hsa-miR-603, hsa-miR-302d-3p, hsa-miR-8055, hsa-miR-5000-3p, hsa-miR-4701-5p, hsa-miR-5002-3p, hsa-miR-544a, hsa-miR-302e, hsa-miR-302f, hsa-miR-421, hsa-miR-1-3p, hsa-miR-4252, hsa-miR-4728-5p, hsa-miR-6821-3p, hsa-miR-5589-5p, hsa-miR-6779-5p, hsa-miR-6800-5p,
hsa-miR-3191-5p, hsa-miR-377-5p, hsa-miR-192-5p, hsa-miR-320c, hsa-miR-4436b-3p, hsa-miR-7152-5p, hsa-miR-1909-3p, hsa-miR-125b-5p, hsa-miR-3663-5p, hsa-miR-4728-3p, hsa-miR-4642, hsa-miR-3924, hsa-miR-513a-3p, hsa-miR-518e-5p, hsa-miR-6735-5p, hsa-miR-181b-5p, hsa-miR-7847-3p, hsa-miR-367-3p, hsa-miR-6895-5p, hsa-miR-4734, hsa-miR-3162-3p, hsa-miR-4668-3p, hsa-miR-490-3p, hsa-miR-522-5p, hsa-miR-6516-5p,
hsa-miR-519a-3p, hsa-miR-433-3p, hsa-miR-518c-5p, hsa-miR-5194, hsa-miR-6734-5p, hsa-miR-7843-5p, hsa-miR-6134, hsa-miR-7107-3p, hsa-miR-6739-5p, hsa-miR-1273h-5p, hsa-miR-6880-5p, hsa-miR-520d-3p, hsa-miR-5682, hsa-miR-6078, hsa-miR-1539, hsa-miR-218-5p, hsa-miR-7108-3p, hsa-miR-3913-5p, hsa-miR-4795-5p, hsa-miR-4707-3p, hsa-miR-7159-5p, hsa-miR-4659a-3p, hsa-miR-20a-5p, hsa-miR-4722-5p, hsa-miR-129-1-3p,
hsa-miR-26a-5p, hsa-miR-6847-3p, hsa-miR-4753-3p, hsa-miR-744-5p, hsa-miR-605-5p, hsa-miR-3666, hsa-miR-744-3p, hsa-miR-567, hsa-miR-190b-5p, hsa-miR-5699-3p, hsa-miR-6848-3p, hsa-let-7c-5p, hsa-miR-6501-5p, hsa-miR-4500, hsa-miR-125a-5p, hsa-let-7e-5p, hsa-miR-4729, hsa-miR-6715b-3p, hsa-miR-214-5p, hsa-miR-6758-5p, hsa-miR-6881-5p, hsa-miR-4641, hsa-miR-6777-3p, hsa-miR-6506-5p, hsa-miR-335-3p,
hsa-miR-6802-3p, hsa-miR-548g-5p, hsa-miR-4747-5p, hsa-miR-1224-3p, hsa-miR-3680-3p, hsa-miR-8063, hsa-miR-3125, hsa-miR-6891-5p, hsa-miR-4726-5p, hsa-miR-6514-3p, hsa-miR-130b-3p, hsa-miR-6839-5p, hsa-miR-7156-5p, hsa-miR-124-3p, hsa-miR-4533, hsa-miR-519c-5p, hsa-miR-548e-5p, hsa-miR-520b-3p, hsa-miR-33b-5p, hsa-miR-532-5p, hsa-miR-92b-3p, hsa-miR-7155-3p, hsa-miR-4731-5p, hsa-miR-6807-5p, hsa-miR-3163,
hsa-miR-6504-3p, hsa-miR-92a-1-5p, hsa-miR-199a-3p, hsa-miR-532-3p, hsa-miR-3622a-3p, hsa-miR-519d-3p, hsa-miR-4458, hsa-miR-3975, hsa-miR-4524b-3p, hsa-miR-378a-5p, hsa-miR-323a-3p, hsa-miR-648, hsa-miR-4435, hsa-miR-184, hsa-miR-301b-3p, hsa-miR-615-5p, hsa-miR-4774-3p, hsa-miR-520c-3p, hsa-miR-3200-3p, hsa-miR-7160-5p, hsa-miR-5001-3p, hsa-miR-4786-5p, hsa-miR-7110-3p, hsa-miR-4421, hsa-miR-4755-3p,
hsa-miR-29b-3p, hsa-miR-1203, hsa-miR-6808-5p, hsa-miR-223-5p, hsa-miR-1290, hsa-miR-320d, hsa-miR-548x-5p, hsa-miR-3133, hsa-miR-3193, hsa-miR-378j, hsa-miR-20b-5p, hsa-miR-2467-5p, hsa-miR-1298-5p, hsa-miR-573, hsa-let-7i-5p, hsa-miR-593-3p, hsa-miR-519c-3p, hsa-miR-518f-5p, hsa-miR-5681a, hsa-miR-6867-3p, hsa-miR-518d-5p, hsa-miR-664a-3p, hsa-miR-6748-3p, hsa-miR-23a-3p, hsa-miR-505-3p,
hsa-miR-1267, hsa-miR-4295, hsa-miR-6079, hsa-miR-363-5p, hsa-miR-6745, hsa-miR-4328, hsa-miR-17-5p, hsa-miR-6750-5p, hsa-miR-4721, hsa-miR-324-3p, hsa-miR-4706, hsa-miR-19b-1-5p, hsa-miR-7106-5p, hsa-miR-19b-2-5p, hsa-miR-527, hsa-miR-27a-3p, hsa-miR-6765-5p, hsa-miR-155-5p, hsa-miR-6822-5p, hsa-miR-320b, hsa-miR-6788-5p, hsa-miR-1915-5p, hsa-miR-877-5p, hsa-miR-26b-5p, hsa-miR-6736-3p,
hsa-miR-1294, hsa-miR-7854-3p, hsa-miR-887-3p, hsa-miR-5089-5p, hsa-miR-7154-5p, hsa-miR-7159-3p, hsa-miR-3188, hsa-miR-100-5p, hsa-miR-152-3p, hsa-miR-6771-3p, hsa-miR-767-5p, hsa-miR-619-5p, hsa-miR-4275, hsa-miR-432-5p, hsa-miR-16-5p, hsa-miR-4287, hsa-miR-191-5p, hsa-miR-190a-3p, hsa-miR-302a-5p, hsa-miR-6817-3p, hsa-miR-495-3p, hsa-miR-548t-5p, hsa-miR-615-3p, hsa-miR-6757-5p, hsa-miR-4649-3p,
hsa-miR-548aj-5p, hsa-miR-4749-5p, hsa-miR-361-5p, hsa-miR-450a-1-3p, hsa-miR-199a-5p, hsa-miR-483-3p, hsa-miR-6791-3p, hsa-miR-6088, hsa-miR-4797-5p, hsa-miR-760, hsa-miR-29c-3p, hsa-miR-660-3p, hsa-miR-215-5p, hsa-miR-3918, hsa-miR-3616-3p, hsa-miR-455-3p, hsa-miR-526a-5p, hsa-miR-4433a-3p, hsa-miR-106b-5p, hsa-miR-548az-5p, hsa-miR-4429, hsa-miR-6831-5p, hsa-miR-6833-3p, hsa-miR-6739-3p, hsa-miR-520h,
hsa-miR-6836-5p, hsa-miR-4307, hsa-miR-885-3p, hsa-miR-4312, hsa-miR-523-5p, hsa-miR-5003-3p, hsa-miR-4524a-5p, hsa-miR-665, hsa-miR-3675-3p, hsa-miR-6834-5p, hsa-miR-5007-5p, hsa-miR-548s, hsa-miR-519b-3p, hsa-miR-195-5p, hsa-miR-203b-3p, hsa-miR-3612, hsa-miR-6885-3p, hsa-miR-3167, hsa-miR-6780a-5p, hsa-miR-6811-3p, hsa-miR-211-5p, hsa-miR-92a-3p, hsa-miR-222-5p, hsa-miR-19a-3p, hsa-miR-5706,
hsa-miR-4710, hsa-miR-6132, hsa-miR-624-5p, hsa-miR-6875-3p, hsa-miR-6769a-5p, hsa-miR-6851-5p, hsa-miR-3529-5p, hsa-miR-6738-3p, hsa-miR-6876-5p, hsa-miR-19b-3p, hsa-miR-32-5p, hsa-miR-3153, hsa-miR-8060, hsa-miR-4685-3p, hsa-miR-6083, hsa-miR-9-5p, hsa-miR-15b-5p, hsa-miR-122-5p, hsa-miR-30c-2-3p, hsa-miR-5683, hsa-miR-375-3p, hsa-miR-6859-5p, hsa-miR-200c-3p, hsa-miR-98-5p, hsa-miR-450b-5p,
hsa-miR-3923, hsa-miR-8076, hsa-miR-877-3p, hsa-miR-143-3p, hsa-miR-133a-3p, hsa-miR-3179, hsa-miR-3143, hsa-miR-4521, hsa-miR-656-3p, hsa-miR-1233-3p, hsa-miR-4770, hsa-miR-585-5p, hsa-miR-3672, hsa-miR-219a-1-3p, hsa-miR-4777-5p, hsa-miR-297, hsa-miR-6843-3p, hsa-miR-6867-5p, hsa-miR-186-3p, hsa-miR-6845-5p, hsa-miR-3927-3p, hsa-miR-1266-3p, hsa-miR-3977, hsa-miR-105-5p, hsa-miR-379-5p,
hsa-miR-4768-5p, hsa-miR-335-5p, hsa-miR-6733-5p, hsa-miR-4742-3p, hsa-miR-4524b-5p, hsa-miR-6817-5p, hsa-miR-30d-5p, hsa-miR-4423-5p, hsa-let-7b-5p, hsa-miR-4437, hsa-miR-301a-3p, hsa-miR-6086, hsa-miR-1236-5p, hsa-miR-8065, hsa-miR-4524a-3p, hsa-miR-181a-5p, hsa-miR-376c-3p, hsa-miR-181c-5p, hsa-miR-518a-5p, hsa-miR-4762-5p, hsa-miR-30c-1-3p, hsa-miR-4428, hsa-miR-7158-3p, hsa-miR-320a-3p, hsa-miR-454-3p,
hsa-miR-323a-5p, hsa-miR-6809-3p, hsa-miR-1914-5p, hsa-miR-519b-5p, hsa-miR-4716-3p, hsa-miR-28-5p, hsa-miR-548aw, hsa-miR-146b-3p, hsa-miR-145-5p, hsa-miR-8084, hsa-miR-3663-3p, hsa-miR-520g-3p, hsa-miR-6834-3p, hsa-miR-6832-3p, hsa-miR-486-5p, hsa-miR-548f-5p, hsa-miR-21-5p, hsa-miR-557, hsa-miR-193a-3p, hsa-miR-1277-5p, hsa-miR-3161, hsa-miR-6818-5p, hsa-miR-3173-3p, hsa-miR-6785-5p, hsa-miR-4695-5p,
hsa-miR-186-5p, hsa-miR-4448, hsa-miR-4769-3p, hsa-miR-1913, hsa-miR-759, hsa-miR-1468-3p, hsa-miR-93-3p, hsa-miR-130b-5p, hsa-miR-33a-3p, hsa-miR-6784-3p, hsa-miR-3136-3p, hsa-miR-339-3p
